Levodopa
Homo sapiens, Enrichr library MAGMA Drugs and Diseases

Set type: genes mapped to variants associated with a trait
Resource: https://github.com/nybell/drugsets/tree/main/DATA/GENESETS

Genes (36):
- POLI (DNA polymerase iota)
- MPHOSPH8 (M-phase phosphoprotein 8)
- AGTR1 (angiotensin II receptor type 1)
- DRD2 (dopamine receptor D2)
- DBH (dopamine beta-hydroxylase)
- FEN1 (flap structure-specific endonuclease 1)
- GPR143 (G protein-coupled receptor 143)
- RECQL (RecQ like helicase)
- SLC22A1 (solute carrier family 22 member 1)
- POLK (DNA polymerase kappa)
- DRD1 (dopamine receptor D1)
- DRD5 (dopamine receptor D5)
- BAX (BCL2 associated X, apoptosis regulator)
- MAOB (monoamine oxidase B)
- APEX1 (apurinic/apyrimidinic endodeoxyribonuclease 1)
- KDM4E (lysine demethylase 4E)
- COMT (catechol-O-methyltransferase)
- HSD17B10 (hydroxysteroid 17-beta dehydrogenase 10)
- HOMER1 (homer scaffold protein 1)
- NR4A1 (nuclear receptor subfamily 4 group A member 1)
- BLM (BLM RecQ like helicase)
- KDM4A (lysine demethylase 4A)
- WRN (WRN RecQ like helicase)
- IL15 (interleukin 15)
- BDNF (brain derived neurotrophic factor)
- CBX1 (chromobox 1)
- DLG4 (discs large MAGUK scaffold protein 4)
- EHMT2 (euchromatic histone lysine methyltransferase 2)
- DRD3 (dopamine receptor D3)
- SLC6A3 (solute carrier family 6 member 3)
- ADA (adenosine deaminase)
- MTHFR (methylenetetrahydrofolate reductase)
- DRD4 (dopamine receptor D4)
- POLH (DNA polymerase eta)
- MAPK1 (mitogen-activated protein kinase 1)
- TRPV1 (transient receptor potential cation channel subfamily V member 1)
